Organism: Mus musculus
Source: ChIP-Atlas target genes
Method: ChIP-seq peaks within 1 kb of the transcription start site, averaged over public experiments; at most 1,000 genes are listed

Genes ranked by mean peak score (1000):
Asmt Ccni 2010109A12Rik Dnai4 Mier1 Hjurp A730008H23Rik Polr2b Noa1 Cltc Kdm8 Bzw1 Dyrk1b Trim41 Zfp119a Atf7 Nr1d2 Abhd16a Zfp119b Narf Tbc1d2 Slc39a13 Zfp963 Mettl25 Ccdc59
Upf2 Tpt1 Etf1 Cox20 Zfp866 Zbtb21 Txnl4a Naa12 Unk Srp54c Srp54b Trmo Rab14 Kdm3a Cdk5rap2 Klf7 Get1 Pou2f1 Ttc32 Dctn4 Calm3 Fus H3f3b Wars2 Zfand3
Sart3 Iscu Fbxo30 Ptpn2 Ino80 Hnrnpa2b1 Cbx3 Srcap Cops3 Cmc2 Cenpn Selenof Rmi1 Hs2st1 Hnrnpk Hacd2 Trip12 Pccb Fbxo36 Dennd6b Ddx17 Zfp433 Gm32687 Sde2 Tpr
Odr4 Vti1b Eif1 Slc35e2 9430038I01Rik Ccdc62 Cacybp Tdrd3 Nfyc Ttc14 Srp19 Ints13 Fgfr1op2 Fam227b Dtwd1 Ets2 Cactin Zbtb8os Rbbp4 Hdhd2 Serinc3 Hnrnph1 Phykpl Hinfp Pdap1
Ddx5 Cep95 Bud31 Msra Leng8 Usp5 Srsf1 Phactr4 Cdca3 Zfp869 Tsga10 Tial1 Zfp959 Utp18 Mbtd1 Lta4h Acbd5 Abhd18 Pbld2 Oxnad1 Hnrnph3 Esyt2 Dph3 Zfp91 Shoc2
Lyrm4 Lpxn Fars2 Bbip1 Eif4g2 Clcn4 Srsf7 Zmym6 Rps14 Mlst8 Ssu72 Tmem39a Rps29 Hemk2 Nol8 Elp5 Ctdnep1 Cenpp Actl6a M6pr Cfap20 Cstf1 Chordc1 Aurka Tcf3
Zfyve16 Mageb3 Ctdspl2 Ankhd1 Rpl19 Dync1i2 Dnaja1 Stam Nup50 Adnp Ints7 Dtl Zc3h8 Ippk Zfp868 Nck1 Mrpl10 Lrrc46 Zbtb35 Tmem68 Tgs1 Snx15 Rpn2 Mroh8 Spty2d1
Ube2i Sspn Rap2a Dph6 Lyrm1 Dcun1d3 Ccng2 Ube2b Tle4 Stat3 Sgo1 Nsd3 Pagr1a Tnpo3 Sfxn5 Drc8 Septin7 Tnrc6c Sdf4 Fam162a Mix23 B3galt6 Thrap3 Leprot Ubb
Trim23 Trappc13 Tarbp2 Shld3 Nudt15 Mmadhc Rdh14 Maco1 H3c15 H3c14 H2ac19 H2ac18 Ddost Trappc2b Map3k3 Wdfy2 Gpr19 Atf7ip Ints10 Dhrs7 Zfp384 Timm21 Pomp Klhl24 Fbxo15
Tti2 Rnf14 Atad2 Stt3b Zfp438 Oard1 Nolc1 Nfya Stard7 Lnpep D030056L22Rik Asah1 Trrap Taf9 Stxbp3 Rad17 Psma1 Mrpl44 Mrpl15 Fnbp4 Armc5 Ak6 Zfp696 Romo1 Nfs1
Calr Tuba1b Pomt1 Opa3 Nfxl1 E4f1 Ncdn Cdk12 AU040320 Dnajc13 Sugct Mplkip Aaas Top1 Pnrc1 Ccdc126 Cand1 Tra2b Rsbn1 Diaph1 Arid4a Xpnpep3 Wdr75 Tigd5 St13
Raf1 Rab3gap2 Eef1d Csnk2a1 Cnnm2 Bclaf1 Mfsd8 Fam53c Uqcrh Lrrc41 Fer Dhodh Tmem167b Pan3 Grk5 Cipc Ogfod2 Mphosph10 Mcee Ccdc107 Alkbh5 Zc3h6 Washc5 Tmem131 Sdha
Nsmce2 Mthfs Mettl23 Ccdc127 Slx4ip Slc10a7 Slbp Rbmxl1 Mkks Dars1 Tmem183a Srd5a1 Nsun2 Ascc1 Anapc16 Dusp23 Cblb Sec24a Prkra Nup58 Mtmr6 Coq10b Maz Map4 Gmfb
Tcf25 Supv3l1 Snrpb Skp1 Resf1 Atp6v0c Usp36 Polr1f Rpl29 Rfx3 Hexim2 D3Ertd751e Cfap298 Atf4 Ptp4a1 Nop14 Mynn Grk4 Epc1 Sec61a1 Ncapd2 Mrpl51 Cnot10 Tsnaxip1 Rplp2
Ranbp10 Saysd1 Immt Wbp11 Rsph3a Khdc4 BC049715 Ypel5 Dync2i1 Vcl H2ax Fam90a1b Dcp1a Apoo Setd1a Rpl27 Ndufs1 Mzf1 Mphosph9 Mpdu1 Leng9 Eef1b2 Mtrfr Txndc11 Nabp1
Lrpprc Agbl5 Tbrg4 Tbl2 Rexo4 Lrch3 Lancl2 Ice1 Mtch1 Dnpep Zranb3 Vdac2 Trappc8 Tmem175 Thumpd3 R3hdm1 Prmt5 Gak Wwox Dipk2a Derl1 Taf15 Mthfsl Kifc5b Trp53inp2
Tbcb Rita1 Polr2i Mindy4 Ggct Ddx54 Brpf1 Szrd1 Mrps28 Iws1 Tln1 Shprh Ndufa6 G3bp1 Eprs1 Creb3 Zfand2a Utp3 Ubtd1 Ubac2 Septin2 Mms19 Itfg2 Herpud1 Hdlbp
Polr1has Polr1h Ubn2 Rpl10a Mtrf1l Gtf2b Chmp3 Ppp1r7 Pask Ndufs7 Gsto2 Cstf2t Mrpl17 Flad1 Rbck1 Arf1 Sec31a Sash1 Creb1 Tsacc Tpp2 Slmap Pusl1 Nol7 Mrpl30
Mitd1 Irf2bp2 Cct3 Ccdc124 Bcl7b Armh3 Acap3 Wdtc1 Timm22 Cep350 Man2c1 Alg14 Zbtb43 Sf3a2 Rabif Plekhj1 Lmbr1l Gsk3b Bcas3 Wdr12 Ubn1 Ptcd2 Nup93 Mrps27 Glyr1
Carf Tia1 Rasa1 Ap1g1 Stx6 Smndc1 Rsrc2 Parp2 Ocel1 Kntc1 Asxl2 Rab5a Ptpn23 Bcl2l1 Mex3c Trmt1l Thoc6 Swt1 Nvl Hcfc1r1 Baz1b AW549877 Ptrhd1 Dnaja3 Cenpo
Tmem65 Pias1 Exd1 Ddx49 Cope Chp1 Srp9 Prkdc Pdia3 Nfe2l2 Mcm4 Catsper2 Alkbh3 Xrcc1 Wdr27 Slc9d1 Tcte3 Pinlyp Dynlt2a2 Ermardl1 Dynlt2a3 Dcun1d2 Ccdc91 1600012H06Rik Afg2a
Rtn4 Phrf1 Nudt6 Lrch4 Setd3 Rbm14 Rmp64 Gm21992 Ccnk Capn7 Trmt112 Slain2 Rps12 Rnf7 Ptpa Psma6 Prdx5 Crat Rgl2 Klhl18 Kif9 Gatd1 Cdt1 Ahcyl1 Txnl1
Tor1aip2 Tor1aip1 Sod2 Pemt Ep400 2410002F23Rik Gale Eif3e Spg11 Gatad2a Eif2s1 Cnot6 Cetn3 Ccdc12 Bloc1s1 Atp6v1d Txn1 Rpl23 Rbx1 Ppp1r15a Plekha4 Myh10 Hps5 Gtf2h1 Btg1
Yme1l1 Swsap1 Snapin Rnaseh2b Mastl Eapp Csnk1g2 Amd2 Amd1 Afg1l Tbck Tbc1d14 Ndel1 Lrrc28 Klf2 Gtpbp4 Clic4 Capn10 Aimp1 Rrp1 Eloc Hapstr1 Trmt10a Rad51ap1 Mttp
Frg2f1 Foxj3 Fos Ferry3 Coa7 Cd164 Rsrp1 Prorp Pafah2 Akap8 Ube2v1 U2af1 Polg Med20 Kmt2a Gm20517 Ddx42 Ccdc47 Bysl Arl15 Med16 Lcorl Jund Exosc5 Eftud2
Dmap1 Dnaaf19 Caprin1 Bckdha Washc2 Tomt Rexo1 Lamtor1 Fuz Cep85 Wipi2 Polr3e Pih1d1 Btbd8 Aldh16a1 Prkab2 Nudt8 Ipo13 Fbxo5 Ube2q1 Spag9 Smim14 Ppp1cb Nprl3 LOC114841036
Fkbp2 Vmac Ttc41 Trim65 Spag7 Smad7 Rps8 Rpl14 Pyurf Phip Pcnx3 Ndufa11 Map3k11 Hsp90b1 Usp1 Ssbp1 Srpra Sp2 Prcc Foxred1 Tufm Tmem209 Stk32c Ssmem1 Srrm2
Rab40c Poln Nucleolin Lrrc27 Haus3 Gins2 Fdft1 Fbxl19 Atp6v1e1 Ankle2 Zswim8 Tpgs1 Tomm34 Slc25a28 Sertad2 Rps7 Rab11b Rab11a Gsk3a Anks3 Adrm1 Dnaaf8 Zfp619 Wdr89 Whr1
Qrich1 Puf60 Pex10 Nfkb2 Dxo Ppat Pdcd4 Paics Nprl2 Dedd Ddx50 Cyb561d2 Chst12 Zfp407 Ufsp2 Ube2g1 Ube2f Tyw3 Mlec Esco1 Cryz Crocc Crebrf Cdk4 Atp6v0d1
Abcb10 Cfap96 Srr Smg6 Ppp2r5b Pnkd Dnajc19 Aamp Tmx4 Rps19 Polr2h Pole3 Kifc1 Gps2 Clcn2 Pierce2 Ccpg1 Abhd10 4933430I17Rik Rps3 Rpl7 Rdh10 Ift88 Vcf1 Mtnap1
Ccnt1 Yif1b Usp3 Urgcp Ubr4 Rps17 Pla2g6 Neil1 Hdac4 Hdac1 Usp37 Tnrc6a Srd5a3 Sirt3 Rplp1 Psmd13 Mycbp2 Dhx8 Cnot9 Canx Ube2j2 Sap130 Prpf3 Pop7 P4hb
Nufip1 Nme2 Mapk6 Ints2 Hspa9 Hnrnpul1 Gpalpp1 Fcho2 Fam227a Cep85l Cby1 Zfp213 Yeats4 Usp19 Msh3 Fdxacb1 Eps15l1 Eef1g Dhfr Cuedc2 Calm1 Arf6 Cfap68 Ttc16 Tssc4
Rpl15 Ptrh1 Pcgf1 Nkiras1 Map2k7 Zfp512 Ube2n Nudt9 Nrip1 Mrps16 Mrpl21 Med28 Kif11 Invs Ighmbp2 Erp44 Cutc Cox15 Asb7 Smim30 Zfp1 Trappc11 Tfcp2 Rwdd4a Rrp15
Prdm10 Nudcd1 Ndufv1 Mob3a Izumo4 Idh3b Eny2 Eif3b Creld2 Alg12 Zc3h15 Vps52 Tef Srsf2 Snrpc Rps18 Rccd1 Npc2 Nbr1 Mfsd11 Isca2 Hps3 Clk1 Cenpm Brca1
Zfp317 Vps35 Unc50 Tmed1 Rwdd1 Rrm1 Rfc4 Rbis Pan2 Osbpl9 Orc6 Nt5dc3 Mccc1 Kmt2d Gnpat Flcn Coa5 Chrac1 Fsaf1 Ythdf3 Vapa Rpl9 Pik3r3 Pigu Nme1
Mrpl1 Mafk Lias Kctd9 Ilf3 Ift57 Dnajc1 Cuta Cdca2 Axin2 Atl3 Utp20 Ubxn1 Txnip Tmem242 Tbc1d13 Strn3 Sgf29 Sdad1 Rpl22l1 Rpl21 Rbbp5 Pts Dus4l Cox7a2l
Cog5 Ccdc97 Atg101 Zfp846 Zfp661 Usp20 Ttc7 Stip1 Slc20a1 Rpl41 Prpf8 Nfat5 Mrps5 Mrm3 Kat7 Glod4 Ddx20 Ift38 Clcc1 BC005624 B3galnt2 1700037C18Rik Tbx3 Sugp2 Sp4
Scyl1 Rmnd1 Rhot2 Ppp3ca Ppp2r1a Pdcd2l Map3k8 Ddit4 BC005537 Dcph1 Armc6 Zfp90 Sharpin Rprd2 Rfxank Ptma Psmb2 Med31 Maf1 Katnal1 Isca1 Hspa12a Mef2bl Eno4 Ctdp1
Borcs8 Adprh Abtb1 4930563E22Rik Vps37a Rps27l Rpl27a Mypop Mpp7 Mef2a Lsm14a Cnot7 C1d Adpgk Stk3 Smpd3 Sf3b4 Rbm18 Naa38 Mrrf Map1lc3b Dus2 Dnajb9 Ddx28 Cyb5d1
Aldh4a1 Aacs Ubqln4 Slc3a2 Rps21 Prrg2 Prdx1 Pold1 Phf14 Nuf2 Nosip Nktr Coxfa4 Mrfap1 Mpc2 Mff Lamtor2 Kmt2c Gzf1 Gtf2a2 Esyt1 Dcaf6 C87436 Banp Zmynd12

Factor: Anp32e (acidic nuclear phosphoprotein 32 family member E)
